Organism: Sus scrofa
Source: Gene Ontology annotations
Aspect: molecular function
Evidence codes: IEA electronic annotation

Genes annotated directly (1):
- SIRT6 (sirtuin 6): enables, IEA

GO term: histone H3K56 deacetylase activity, NAD-dependent
Catalysis of the reaction: histone H3 N6-acetyl-L-lysine (position 56) + NAD+ + H2O = histone H3 L-lysine (position 56) + 2''-O-acetyl-ADP-D-ribose + nicotinamide. This reaction transfers an acetyl group attached to a lysine residue in H3K56 to NAD, producing nicotinamide.
Identifier: GO:0140765
Synonyms: NAD-dependent histone deacetylase activity (H3-K56 specific); NAD-dependent histone H3-K56 deacetylase activity; NAD-dependent histone H3K56 deacetylase activity
Parent terms: is a histone deacetylase activity, NAD-dependent; is a histone H3K deacetylase activity
